Brain cell, Cerebellum
Homo sapiens, CellMarker 2.0

Papers: An atlas of cortical arealization identifies dynamic molecular signatures. Nature 2021 (PMID 34616070)
Tissue: Cerebellum
Condition: normal

Marker genes (1):
- ZIC2 (Zic family zinc finger 2): experiment (PMID 34616070)
